# Human rhinovirus B97 2A

Organism: Homo sapiens
Source: Enrichr library Virus-Host PPI P-HIPSTer 2020
Set type: human proteins that interact, or are predicted to interact, with a virus or viral protein
Resource: http://phipster.org/

Genes (15):
- YWHAB (tyrosine 3-monooxygenase/tryptophan 5-monooxygenase activation protein beta)
- STAT1 (signal transducer and activator of transcription 1)
- YWHAH (tyrosine 3-monooxygenase/tryptophan 5-monooxygenase activation protein eta)
- NPM1 (nucleophosmin 1)
- YWHAE (tyrosine 3-monooxygenase/tryptophan 5-monooxygenase activation protein epsilon)
- YWHAQ (tyrosine 3-monooxygenase/tryptophan 5-monooxygenase activation protein theta)
- SUMO2 (small ubiquitin like modifier 2)
- SFN (stratifin)
- YWHAZ (tyrosine 3-monooxygenase/tryptophan 5-monooxygenase activation protein zeta)
- YWHAG (tyrosine 3-monooxygenase/tryptophan 5-monooxygenase activation protein gamma)
- GRB2 (growth factor receptor bound protein 2)
- FN1 (fibronectin 1)
- SRC (SRC proto-oncogene, non-receptor tyrosine kinase)
- ARHGEF4 (Rho guanine nucleotide exchange factor 4)
- STAT3 (signal transducer and activator of transcription 3)
